# INSM1 (INSM transcriptional repressor 1)

Organism: Homo sapiens
Source: ChEA3 tissue library, breast
Content: genes co-expressed with the factor in samples of this tissue

Co-expressed genes (300):
NTS, NSG2, SNAP25, KRTAP3-3, RTBDN, MPPED1, CGA, PDZRN4, SYT4, CARTPT, TPRG1, RUNDC3A, PCSK1, DCLK1, SYT13, SYP, GRIN2C, PHF21B, PTPRD, UNC13A, CPB1, PPFIA4, ATG9B, CITED1, CHGB,
CPLX2, PDE3A, SLC1A2, FAM131B, SERPINA1, CHRNB2, CACNA2D2, AGTR1, PTPRN, NEFH, CHGA, PCDH10, SCG3, PRKACB, SMPD3, UNC79, RET, APLP1, PTPRN2, LRP2, CAPN13, SCAMP5, ADORA1, RIMS4, DNAJC12,
NKAIN1, MAGI2, PBX3, SCG2, CACNB2, MATCAP1, CHST8, CDHR3, BEX1, EMID1, ABCC8, AMY2A, EPHA8, EDIL3, SDC2, CAMK2B, SLC8A2, CA11, TMEM145, AKR7A3, GNG4, MRPS30, MGAT5B, PPM1J, VIPR2,
SLCO1C1, PSD, TMEM121B, GRIA1, CCDC92B, CPE, TFF3, VWA5A, AIFM3, ACTL6B, HPN, ABCA3, CDK5R2, SYT5, INSYN1, SERPINA6, RBP5, ASPHD1, C16orf86, DNASE2B, ROBO2, SPTBN4, ADCY1, CLIC6, TNC,
NPTXR, DNALI1, KCNK3, ECEL1, CHST1, P4HTM, CFAP91, OR7E11P, KCNJ3, LRRN2, MNMIP1, MBL1P, SLC22A17, STMN3, RP4-800G7.2, OGDHL, CLPSL2, MAST2, GPRIN3, AMYP1, CTTNBP2, ATP6V0A1, ABHD12, LPGAT1, CACNA1D,
TRIM9, NAPB, SLC7A4, ITPRID2, MAPK11, CELSR3, DPYSL4, LHFPL4, FNDC5, IQSEC2, REEP2, KRTAP1-4, SEZ6L, EMSY, SEZ6L2, FGFR1, RP11-326A19.5, SARM1, FGF10, SRRM3, CHRD, AFF3, SFXN5, QDPR, TMPRSS6,
SYN1, PKDCC, TMEM179, BMERB1, CIRBP, RP11-426L16.10, C6orf141, RP1-127B20.4, FAM219B, SCRT1, EFCAB7, BMPR1B, GLCE, NME5, NTRK2, MAP2K4, TP53BP1, PEG3, PODXL2, MAP3K12, RP11-949J7.8, GATA4, GRIA2, TMEM163, DACH1,
TMEM120B, ZFYVE27, RBM24, CLASP2, PPIP5K1, GABRD, XKR7, TSNAXIP1, RSF1, MAG, SEC11C, TMEM198B, TMEM25, TMEM63C, BRSK2, NEIL1, ENO2, BCAP31P1, LETM2, KIF5A, RAMP3, IP6K2, ZMYND10, PDZK1, ABCB8,
ERICH3, MAPK8IP1, SEZ6, MMP26, MAPK8IP2, GASK1A, SULT4A1, MAPT, OR5M13P, PON3, SETP9, RP11-26H16.4, SMARCD3, RERG, HSF4, ACE, MANEAL, ENO3, RPS6KL1, ICA1, RP11-1059L18.1, CPEB4, HMGB3P1, TLE6, NHLRC4,
SUGP2, SMOC2, PUDPP1, ME3, TPBGL, SCGN, ELAPOR1, DNAJC6, TACC1P1, PAK1, ENHO, C4B, ZNF10, RP11-498M14.1, AC010646.3, JAKMIP1, GRIK3, MRTFB, ASH2L, CACNA1C, RPS20P22, PJVK, TTC6, CST3, RSPH1,
KRT8P30, IVD, BNIP3P13, R3HDM2P1, HOXB5, PPP6R2, PPP1R12BP2, NOVA1, TAFA5, DGLUCY, BRINP2, PLCD4, CCDC24, OR52A4P, ECM1, PPFIA3, CHDH, SYNGR1, VASH1, SPATA6, SYT7, ZIM2, UNC5A, PAN2, THNSL2,
ROGDI, DTX3, LCN12, AL049829.1, CRELD1, C4B_2, TDRD9, FAAH, CTSF, APH1B, BBS2, DRC3, RAB3A, PPFIA1, CTB-152G17.4, RPL13AP17, AC236040.1, GRIA3, PNKDP1, CDSN, ELMO3, DNAI1, TRAF5, FRY, PTP4A3
